Zbtb17 (zinc finger and BTB domain containing 17) (part 3 of 3)
Mus musculus, TFLink, small- and large-scale evidence

Targets, continued:
Rab3gap1 Prelid2 Pacc1 Trappc2l Foxo3 Ss18l2 Npsr1 Ppp1r16b Mmab Ttbk2 Klhdc2 Casc3 Ssna1 Nfrkb Ltk Utp4 Esyt2 Tuba1c Asph Scn2a Adcyap1r1 Tigd2 Hnrnpu Uvrag Ddx49
Ddx52 Bicdl2 Flcn Lratd2 Spcs1 Rubcnl Cavin1 G0s2 Xrcc1 Dach1 Frs3 Zbtb7b Cops3 Mtbp Tpbg N4bp3 Alkbh4 Npdc1 Lrrc61 Ramacl Polr2h Cbln2 Stx18 Sf3a2 Traf7
Arid2 Tacr1 Ss18 Cdh4 Sarm1 Gpaa1 Atp6v0e Fosl2 Gprasp1 Akt3 H1f2 Nsmce2 Stau2 Atic Olig2 Gm9996 Smarca5 Cdk5rap2 Cd44 Ppia Nfic Adgrb1 Hoxc5 Sergef Thy1
Fhip2b Zfp764 Ak5 Bpnt1 Slx1b Fscn3 Arhgef25 Ulk1 Dmac2l Prmt2 Zscan20 Zfp423 E2f7 Akna Dzank1 Cacna1g Glis2 Sh2d6 Mfsd6 Kcnn1 Gen1 Slc30a7 Mmp2 Ppm1l Brinp3
Kcnk12 Scg3 Cilp Foxn2 Gpsm2 Drd1 Dclk1 Foxp1 Vps4a Entpd6 Spty2d1 Ss18l1 Ccdc150 Prkab1 Csrp1 Zfp719 Elp6 Rraga Deptor Fras1 Nwd1 H2ac23 Schip1 Pxdn Fundc2
Cacna2d1 Lef1 Crb2 Tmem47 Trpc3 Glrx5 Mad1l1 Dcaf17 Gm20521 Dnaja4 Racgap1 Stard4 Tspan18 Lrmda Tecr Zfp68 Rsrc1 Socs2 Rnf11 Mtpap Zfp143 Rngtt Eftud2 Osgep Osr2
Alg14 Zfc3h1 Ralbp1 Phactr3 Atp6v1h Plekha5 Zfp553 Homer1 Acyp1 Slc25a29 Alyref Pvr Rttn Aldh2 Rabl6 Lrrc24 Slc25a51 Smc6 Rad51c Zmynd11 Fgf18 Gm3336 Zcchc17 Stt3b Rmp64
Hic2 Mxd3 Naxd Tmcc2 Mrpl2 Parpbp Tbccd1 Khdrbs1 Krtcap2 Cyp51 Zfp804a 1500011B03Rik Zfp639 Scamp1 Mtfmt Rasd2 Rbak Zer1 Brd8 Tjp3 Bud13 Erh Kat6a Lsm8 Dctn6
Parp9 Ftl1 Zfp683 Ice1 Prkdc Fbxo8 Ccdc110 Gpat3 Zbtb42 Arl6ip5 Golph3 Tango6 Kiaa0100 Ddx42 Mpg Kiaa0895 Atox1 Gpc4 Terf2 Pdss1 Atp9b Katnip Srsf7 Psmd13 Cep164
Tubb2b Zfp30 Rnf8 Nifk Rnasek Gnpnat1 Tecpr2 Fhad1 Lpcat1 Cnnm3 Wdr77 Lsm4 Poc1b Dnajb14 Ppp1r7 Tshr Rbbp8 Ube2ql1 Lcp1 Pabpc4l Gapvd1 Gucd1 Ints3 Tbcc Snhg16
Bcl11a Donson Akr1e1 Marchf5 Gphn Pgap6 Pcyox1l Ebf2 Cdc7 Tnrc6b Ctsc Serp1 Tmem209 Siva1 Rspo3 Gm20695 Dnai2 Clptm1 Ralgapb Ranbp9 Dhodh Gpalpp1 Zbtb40 Rtkn2 Poli
Slc33a1 Tmprss7 Osbpl1a Tektl1 Acad8 Spr Ache Pfdn1 Sri Prom1 Foxred1 Rab8a Tpk1 Kcnh4 Ctcf Zfat Bet1l Cyth3 Tgfbr3 Sdha Ubqln1 Rbm39 Phactr2 Zscan25 Trav23
Gtf2f2 Phykpl Bcs1l Dync2li1 Rbks Lin9 Arl15 Zeb1 Snx33 Prdx4 Gpi1 Irx2 Nle1 Tpr Lifr Gstp1 Tfap4 Vgf Paip1 Ptcd1 Gtf2ird1 Dync1li2 Bend5 Fhit Ndufa6
Ccar2 Itch Klhl8 Cdca8 Ctps2 Psen1 Mdh2 Phc3 Dlg2 Irf2bpl Zfyve28 Adnp2 Pgpep1l Entpd5 Chac2 Baz1a Rgs19 Samd15 Abhd12 Ppp1r2 Colgalt1 Itpripl1 Cipc Rasgrp2 Eif5
Ubald2 Eomes Samhd1 Paxx Exd1 Rnf5 Crk Spryd7 Snx11 Crot Ppat Rbbp7 Rpl27a Ctxn1 Cyth1 Tpm1 Uqcrb Kif3c Ddias Gata6 Agap2 Prox1 Rnf2 Fam3c Rom1
Zic1 Mosmo Slc6a15 Coro1a Arfgap2 Mutyh Itfg1 Ctdspl Nrbp1 Ccdc120 Ino80d Isoc2a Tfdp2 Itgb4 Trbv31 Zfp809 Nop14 Nckipsd Hip1 Naa10 Spats2 Cdc42bpb Kcnt2 Plekha8 Hypk
Pwwp2a 4930507D05Rik Kpnb1 Rit1 Foxc1 Bltp3b Dcaf1 Rab34 Xpnpep1 Trmt44 Rgr Zyx Rnf170 Unc5cl Marchf9 Ccdc85c Nck1 Pde7a Krtap12-20 Mapre3 Dnmt3a Cyrib Slc9b2 Kremen1 Rad54l2
Gzf1 Septin2 Nupr2 Sh3kbp1 Gipc1 Mbnl3 Kdsr Pstpip1 Pard6b Anks1 Col2a1 Dusp12 Patj Macf1 Rnf166 Sh3bp5 Zfp82 Fam72a Megf8 Nrarp Txn2 Mapkapk3 Cox20 Slc35a4 Nedd8
Acadm Tmem167 Zfp26 Zfp422 Tph2 Il4ra Lrrc73 Chmp2b Hoxd8 Vangl2 Banf1 Meaf6 Slc4a7 Pop5 Mthfd1l Elmo2 Eif4b Slc38a8 E2f8 Nabp2 Calml4 Yipf6 Tigit Spink2 Pnrc2
Nphp4 Gon7 Dcakd Brwd1 Mcur1 Gid8 Cand2 Cdkn2b Foxo1 Ubr4 Pald1 Ramp1 Ntm Zfpm2 Rnf149 Erg28 Epha5 Impdh1 Epb41l2 Zhx2 Ppic Micu2 Zfp777 Rhot2 Atp2c2
Cyren Slc9a1 Stum Arl10 Anapc4 Klhl21 Zcchc8 Wrnip1 Setd7 Hemk1 Fkbp8 Yes1 Nol11 Plcg1 Myo1d Aebp2 Hmg20a Stk25 Marveld2 Ets1 Fbxo36 Fgfr1 Slc29a2 Nek2 Ccdc107
Dync1h1 Mydgf Prr18 Grid2ip Acaca Ndfip1 Rab44 Elf4 Prrt3 Mtfp1 Ddhd1 Ik Tlnrd1 Mtus2 Nfkb1 Tmppe Mcrip2 Ap5z1 Dll1 Tent5b Ppm1b Zfp945 Rab5c Bloc1s2 Pes1
Pde4d Erich1 Cplane1 Usp20 Il27ra Zfp383 Ryr1 Als2cl Galns Pxylp1 Atp5mf Fcgbp Vps26b Atg4b Pgam5 Keap1 Cartpt Gm13283 Npcd Eci1 Zfp865 Hus1 St8sia3 Cryzl1 Gls
Ttc7 Dnaaf5 Ctsl Grep1 Eif3k Inava Ercc2 Brsk1 Stab2 Kpna6 Ap3b1 Eno4 Lamtor2 Ntan1 B230217C12Rik Rpgrip1l Tfip11 Otud7b Qpctl Dnaaf1 Mob3a Usp8 Galnt13 Eps8l2 Scara3
Lrfn2 Ndufa11 Esco1 Atg12 Bltp1 Necap2 C2cd5 Atp8a1 Icam5 Yae1d1 Gm28047 Zfp784 Aldh18a1 Art2b Zfp9 Lrrc51 Maea Mrps26 1700069L16Rik Brip1 Rspry1 Git1 Crim1 Rhno1 Cacul1
Niban2 Rell1 Tmem88 Socs6 Slfn9 Abcb10 Rcor1 Grid2 Agap3 Cracr2a Osbpl6 Adpgk Purg Msrb2 Scarb1 Itga1 Tmem25 Paox Ndfip2 R3hdm2 Gprc5c Camk2n1 Slfn3 Sufu Ltbp1
Sfrp1 Cdh19 Uevld Uqcc1 Gdap2 Nbl1 Lrch3 Slc25a30 Prtg Draxin Tmco1 Tmem119 Tank Igf1r Def8 Alg5 Cercam Acap2 Fam81a Prickle4 Mbtd1 Batf2 Psd4 Pax5 Narf
Accs Prnp Mdh1b Rala Erbin Dcbld1 Ky Shf Vipas39 Abracl Fmn2 Ap2m1 Nucks1 Cd2bp2 Efhc1 Nek9 Tmem43 Klc2 Cox7a2 Rbms2 Entpd7 Flna Chst10 Mmp16 Lcor
Sirt6 Wipf2 Mmadhc Kansl1 Dusp2 Luc7l3 Selenon BC024978 Stmn1 Acsl6 Kcnj16 Triap1 Rsad1 Uxs1 Rcbtb2 Pofut1 Hes1 Zfp369 Gnpda2 Pik3r5 Nudt8 Bhlhe41 Lmtk2 Lrrfip1 Helz
Aebp1 Tent2 Vdr Dennd6a Emc4 Eloa Ctsh Zfhx3 Sf3b4 Nde1 Pphln1 Ntaq1 Sfrp4 Ptprs Ptgis Limd1 Mtrex Rdh14 Fbxo45 Ttc17 Mrps7 Ahdc1 Tor1aip2 Slc61a1 Ndel1
Fam110b Tmem223 Oaz1 Aar2 Bcor Coxfa4 Ca7 Ly75 Tnni3 Stk11 Adat2 Sgpp2 Timeless Zbtb5 Plekhf1 Gpt2 P4ha2 Dhx29 Fdxr Plcd1 Atp6v1g1 Cd2ap Mcat Akap10 Gstt3
Greb1l Slc7a7 Polr1b Dclre1a Rasa1 Slain2 Slc16a9 Atp7b Hps4 Slc30a3 Slc43a2 Atxn7l3 Hoxd3 Slc7a5 Scoc Dipk1a Lrrn3 Zfp609 Usp44 Prkcb Mrpl10 Apbb2 Exoc2 Lpgat1 Tmem198b
Gadd45b Ccdc47 Traf4 Agpat5 Rnf6 Lgr6 Dynll1 Dock8 G6pc3 Cnn3 Tcf7 Pde4a Ipo9 Vasp Pdzd2 Actr3b Arhgef10 Mrpl57 Tmem45a Zfp593 Nap1l1 Son Seh1l Zbtb38 Fst
Eepd1 Pced1a Tmem44 Taf5 Camk2n2 Cox5a Fbxl8 Armcx5 Dennd2b Dnaja2 Calm2 Lgals9 Dlgap3 Cenpi Abcd1 Lca5 Edar Ppil6 Zmynd12 Eln Tmem107 Robo3 Ntn5 Bcl3 Sharpin
Mcm6 Inpp1 Ikbip Gm10549 Tmem50b Fbxo31 Lzts2 Pcdh10 Zbtb10 Vrk1 Bmpr2 Raver1 Braf Slc4a4 Caml Extl2 Tmc6 Uchl3 Obi1 C1d Vps33a Tm9sf3 Plekha6 Vim Yars2
Prrg1 Fmn1 Net1 Itgbl1 Dcun1d3 A4galt Pdxdc1 Abca4 Ccdc124 Bdh1 Ndc1 Anapc1 Smim10l1 Nav3 Snx25 Dsel Cacybp Amdhd1 Tmem204 Sp2 Atp5me Suco Ptk7 Acadsb Nbdy
Ndufaf5 Tspan11 Phospho2 Bod1 Gmds Prpf18 Gtpbp3 Dctn4 Rev3l Chst2 Gsk3a Fbxo17 Tbc1d15 Csnk1g2 Ccdc71 Afg3l1 Polr3h Zfp260 Aamdc Agbl3 Ndrg1 Neurl2 Psme2 Rasal1 Cbx5
Coro2a Myo19 Gm13889 Eif3b Cox15 7530416G11Rik Hlf Oacyl Vcp Zfp60 Rps15 Zfp747 Txndc5 Prr5l Niban1 Rft1 Dennd10 Rlbp1 1600014C23Rik Prelid3b Trim13 Mavs Usp15 Taf9 Dclre1b
Dusp23 Smyd1 Thrap3 Tsc22d3 Tbc1d20 Dot1l Gfra2 Gldc Arhgef40 Itprip Ppp1r11 Nup205 Plekhm2 Adamts17 Rpl35a 2810021J22Rik Stxbp1 Nfib Galc Slc25a12 Riox1 Adra1a Nod1 Anapc16 Rpl26
Sack1d Chek1 Tdp1 Ankib1 Igf2bp1 Zfp119a Cep95 Slc52a3 Rtn4rl1 Slc25a10 Brap Txnl1 Ccnc Arx Washc4 Rnf141 Stt3a Pias3 Spg21 Ccnk Uckl1 Shank3 Srsf1 Fbxl13 Gli3
Rabgap1l Kmt5a Gm13275 Ptpn21 Mios Stard6 Bag2 Dpf2 Tia1 Tmsb4x Gmppa Thbs1 Mrps21 Dcaf8 Rasgef1a Prickle1 Zfyve19 Hfe Flrt3 Dcaf6 Csrnp3 Syngap1 Usp12 Rpl3l Nlrx1
Acd Parm1 Crbn Ryk Per2 Gpcpd1 Sdc2 Proser1 Ctu2 Acp2 Nemp1 Ift81 Plcxd2 Gstm1 Gdpd3 Rpl35 Heg1 B3gat3 Ankrd50 Mtrr Wsb1 H2ac13 Ubxn2a Zfp398 Gm21983
Kbtbd8 Hnrnpc Ninj2 Prim2 St8sia1 Amigo1 Aptx Tab2 Ptges3l Zfp219 Fignl1 Wdr19 Gsg1l2 Polr3d Psmg4 Cggbp1 Boll Copz1 Xtbd1 Zfp668 Itpr1 Mark4 Bcdin3d Rps6ka4 Cog4
4931422A03Rik 1700020L13Rik Npr3 Rbm18 Kif18b Dera Cited1 Irak2 Otulin Cdc42se2 Cnot12 Zfp511 Vapb Ccsap Cyth2 Arid5a Gdpd5 Pcgf5 Smap2 Agbl4 Ippk Itgb1bp1 Trex1 Actr8 Rasl10a
Aip Agmo Cdca4 Nfatc2 Arl4c Marchf10 Siae Ttc14 Slc26a7 Stom Lrrc10b Gca Stat3 Fas Kif5c Vps13d Zbed4 Mbp Irf7 Yjefn3 Zc3h12a Csnk1d Peds1 C1qtnf1 Ube2l3
Chsy1 Ccdc137 Osbpl7 Nckap5l Megf9 Zc3h18 Rtn4rl2 Dctn5 Slc16a10 Fem1b Tmem256 Golga7 Nadsyn1 Mpzl3 Psmd4 Epm2a Elapor1 Rps23 6430550D23Rik Cit Spryd3 Yeats2 Cpn1 Fam89b Rmc1
Actg1 Rps6ka3 Arl6 Stoml1 Elovl6 Smyd4 Enc1 Rc3h2 Aacs Mast2 AI854703 Cwc25 Chd6 Xpo1 Tmem168 Zfp263 Naa35 Ogfrl1 Eif3j1 Zfp37 Ssbp4 Gm21974 Stx2 Josd2 Uqcc6
Sirt1 4833439L19Rik Usp21 Cdc42ep1 Kif13b Gm8281 Wdr95 Smim35 Kdelr3 Abcc1 Fxyd1 Lacc1 Rin2 Tubgcp3 Cops9 Tnnt1 Avpi1 Rgl2 Klhl35 Tmbim4 Atp2a2 Insc Stoml2 Pank3 Hmgb3
Zfyve1 Zfp329 Pou2f1 Rfc3 Dnajc3 Ptprcap Gm10699 2610008E11Rik Map3k2 Rbm42 P3h1 Pcsk9 Anxa11 Pcgf2 Gabpb1 Wdr55 Pbx4 Ndc80 Ogfod3 Zfp367 Slc44a2 Kcnk13 Tmem216 Aff4 Nanp
Pex11b Fam219a Sertad1 Ostf1 Zfp236 Tcerg1l Slc16a13 Fiz1 Cdh13 Commd1 Trim71 Snx12 Ero1b A930009A15Rik Emc6 Serpinb6b Sema5a Zfyve21 Smg1 Fancf Uso1 Hacl2 Gimap9 Odad1 F3
Fam161a Coq6 Stra6l Cdc20b Astn1 Akr1b8 Frmd4b Tmem89 Rtca B4galt5 Col26a1 Rftn1 Ssc5d Adamtsl2 Vps26a Ninj1 Psma5 Gpr173 Rwdd3 Ddi2 Ephb1 Mvd Chadl Tmem14c Mtr
Spag7 Adck2 Zfp449 Unc80 Dnal1 Pan3 Il20ra Phf20l1 Pigh Il18rap Anapc10 Ptcd2 Lysmd2 Poln Chrnb1 Creb5 Pitpnc1 Prorsd1 Polk Wwc1 Hpdl Bdnf Dtwd2 Ormdl3 Qser1
Hipk4 Senp3 Rad52 Wnt11 Ythdc1 Rfc4 Cdkn1b Paxip1 Fntb Mtdh Ecm1 Zfp768 Adm Tmem67 Atg9a Ajuba Ccdc62 Gsc Cd37 Chrm5 Mogs Ppih Brk1 Ube4b Timm9
Dennd4b Sorbs2 Nexn Ebag9 Ccdc87 Sptlc1 Ercc8 Ndufc2 Ccno Dusp26 Ube2l6 Hint3 Clic4 Ppp2r5d Ndufa12 Mtfr1l Nudcd3 Zfp36 Chrdl2 Ubr7 Rtraf Ptpn9 Ppfia4 Ctsb Enpp4
Top6bl Cd2 Ifi27 Fastkd3 Vars2 Carmil1 Zwint Nsun5 Spsb1 Bbip1 Abhd5 Limch1 Lmo2 Bnipl Cyp4f14 Sema3a Grhl1 Polr2c Tmsb10 Card10 Syp Cacna1s Iqcg Nat9 Slc20a2
Gpr180 Svop Mtmr2 Fech Tgfbr2 Ethe1 Brd4 Oard1 Sucla2 Serping1 Dpm2 Rfx3 Tspan2 Syt7 Scnm1 Dalrd3 Bpifb5 Zfp407 Naa30 Pbx3 Nfya Zfp850 Mkx Rabggta Pcnx1
Bcar3 Tnc Ezh2 Vwa7 Eif2ak1 Lin7a Abi1 Kcnq5 Ccdc69 Dbnl Tbc1d17 Rassf9 Tmem80 Pde3b Cass4 Ap3d1 Psma6 Igsf1 Tax1bp1 Arf6 Exoc4 Lactb2 Zfp467 Ttc33 Klhl25
Hrob Mrps33 Usp47 Oasl2 Dok2 Polg2 Cln3 AU040320 Fads3 Josd1 Zfp94 Btbd8 Pex14 Ttc21b Coro1c Eif2b3 Ufsp1 Tmem240 Ca11 Cops5 Rhoa Rassf1 Cecr2 Pigv Smbd1
Kctd2 S1pr1 Alkbh8 Set Fbxo32 Fmc1 Abhd8 Rsph6a Haus5 Dhx40 Poldip2 Dis3 Tmem132b Map6 Mpi Soat1 Rab26 Ube2q2 Fanci Cep78 Trib3 Mrpl47 Akap11 Prpsap2 Dpf1
Snx14 Sil1 Enkd1 Lrpprc Iqgap1 Washc3 Slc22a23 Baz1b Rrp1 Slc16a6 Gas2l1 Nktr Gpr160 Trip12 Fyttd1 Zfp598 Dnajb5 Rpl18 Jakmip2 Tspan15 Tnpo3 Klc1 Ankrd39 Msl2 Fmo5
Med26 Ppp1r15a Hmox2 Gm10801 Brwd3 Nbn Hadhb Gdf11 Faxc Fstl5 Tmed8 Upf3a Adcy6 Pagr1a Capn10 Bclaf3 Ccser1 Cx3cl1 Tent5d Hmmr Twf2 Mafb Ctns Prkd2 Mapkbp1
Tcf4 Lin54 Jtb Tiprl Tsn Islr Zfp61 Srrm3 Cd247 L2hgdh Trpv4 Dtx3l Pde4b Galnt4 H2az1 Gm29427 Bphl Dbndd1 Trpv2 Epb41l4b Rad51ap2 Foxa3 Rmi1 Stam Tgfb3
Snx24 Tmem259 Zfp551 Gdap1 Pisd Ptpa Ddx25 Nadk2 Eif5a Ccn4 Safb Psmd2 Skp2 Gapdh B3galnt1 St6galnac6 Spin2c Setd1a Dram1 Sorcs2 Snrpd2 Hspa12b Cfap61 Utp6 Pcdh19
Cenpw Fgfr2 Gan Scarb2 Srp19 Snx6 Chpt1 Mro Auh Pyroxd1 Traf1 Ppt1 Aff2 Utp14a Abcc4 Pkd2l2 Ctse Cd302 Fxr2 Cpsf1 Acer2 Cwf19l2 Trbv2 Fig4 Borcs7
Pura Exo5 Arhgef9 Sh3rf3 Vps18 Fbxw2 P3h4 Smtn Mitd1 Gpc1 Rab1a B3glct Tcp11l1 Trpm4 Plekhf2 Cemip2 Syn3 Susd4 Cln6 Cttnbp2nl Mindy3 Aasdhppt Adgrl2 Tmt1a Lingo3
Irf5 Slc7a14 Ikbkb Ap1s3 Zfp1 Kpna3 Safb2 Fbxo9 Gpc6 Hscb Rhoq Sp9 Atad3a Mrpl9 Sncb Vps35l Enoph1 Cpne1 Slc30a10 Lzts3 Clp1 Arhgap42 Nelfe Isoc1 Mvb12b
Amdhd2 Alkbh7 Unc13d Poll Tacc2 Gfpt1 Pcbp4 Ano10 Zc3h6 Dhx36 Trim44 Exoc5 Specc1l Rnf32 Caap1 Ptpn7 Ddx55 Echdc1 Zbed3 Sgk3 Myh9 Loxl1 Idh3b Ctnnd2 P2rx4
Hoxa7 Bmf Mrps18a Ip6k2 Il16 Cfap97 Tmtc3 Ccdc88a Cd8b1 Pjvk Cenpe Ncoa6 Spata1 Pdlim5 Pkd2l1 Foxa1 Cer1 Zfp319 Cul7 Ntn1 Nfkbie Arfrp1 Cd300lb Syngr4 Eif4a3
Arl6ip1 Foxp4 Gapdhs Fstl1 Arid5b Vps25 Zfp623 Trnau1ap Kif21b Map2k7 Zic4 Rac3 Ndufa5 Tamm41 Pmf1 Zfp248 Rnf207 Synj1 Man2c1 Zfand2a Psap Pdpk1 Tatdn3 Sdad1 Apbb1ip
Spata6l Rb1cc1 Ddx54 Abcb9 Zfp667 Rex1bd Bud23 Sgcd Ahsa2 Hdac4 Nans Mycn Mylip Tnfaip8l1 Zc3h12c Cog3 2010315B03Rik Fuca2 Kmt2a Ppie Ptbp2 Ndufb10 Zbtb26 Tbl2 Tmem268
Hspa9 Tfcp2l1 Hs2st1 Myb Lrfn1 Klhdc1 Srrm1 Eif1b Jup Npepps Chn1 Ctbp2 Mrap2 Ptn Cr2 Fam185a P3h2 Dock11 Pon2 Gm49486 Depdc1b Tpst2 Map1a Ogdhl Golph3l
Gba2 Dmrt2 Fam131b Syvn1 Ccdc146 Lama5 Asb13 Sectm1b Oas1b Eif1ad Mga Agps Sgip1 Elavl1 Slirp Zbtb8os Actn4 Rexo4 Pak5 Adhfe1 Dbp Plagl1 Trmt13 Pycr2 Mon1a
Tmem267 Derl3 Smad4 Ptprd Gxylt2 Mfhas1 Gmcl1 Kcnmb4 Zfp428 Cdk10 Dgat2 Cfap97d2 Rbm3 Zfp113 Sgtb Pdzd8 Tlr3 Trpt1 Gm10964 Zfp384 Hsp90aa1 Ap3m1 Surf4 Piezo2 Myt1l
Ttc16 Arap1 Cc2d1b Brms1l Nceh1 Trmt2b Sympk Bcl11b Ankle1 Fgf21 Svip Lrrc38 Pcyt1a Tmed7 Nfyc Ap2b1 Msi1 Ppara Smarcd2 C2cd3 Chst12 Prdm2 Pkd1 S100a6 Psmd3
Rpl22l1 Tmem51 Lmbrd2 Kcnt1 B2m Cdk6 Atp6v1g2 Kifap3 Snx1 Fnip2 Med4 Mex3c Bptf Cnot1 Ciao2b Tgfbr1 Emc9 Rnf24 Sh3bp2 Ccr9 Maml1 Tab1 Gm5464 Runx2 Mapk8ip1
Hoxb6 Zmynd8 Tmem191 Cenpk Sipa1l1 Scyl1 Srgap3 Pet100 Osbpl2 Ndufb8 Phtf1 Ing4 Bgn Tomm22 Slc75a1 Pcsk7 Cdh10 Vav2 Prune1 Adora2a Tnni1 Rfx2 Tspan5 Nucb2 Haus8
Eef1d Tgfbr3l Plod3 Irf2bp1 Gss Aqp2 Pigx Alx1 Cbln1 Cmah Fam76b Sulf1 Kcnh6 Cdk5r1 Ppp2r5b Ints6l Ube2v2 Nf2 Sphkap Gabarap Commd8 Pnpla2 Capza1 Rnf7 Cplx2
Plekha3 Dda1 Hoxb2 Ciao1 Adamts5 Cntnap1 Ppib Naa16 Dtx4 Parvg Pms1 Inppl1 Ccdc15 Rbx1 Gm266 Cage1 Hjurp Slc1a2 Top1 Lmbr1 Zfp276 Kcnk1 Mrnip Swap70 Ankrd55
Lratd1 Cnot6 Chd4 Rad54l Anks1b Repin1 Hdlbp Abhd18 Zdhhc12 Dedd Lonp1 Fam171a1 Asap3 Kcnh1 Zfp786 Cyb5r1 Magohb Spg11 Ift74 Cox6c Sigmar1 Cars1 Serpine1 Glb1 Gk5
Aifm1 Ppip5k1 Chd5 Sik3 Lmbr1l 9430015G10Rik Naga Slc2a9 Pfdn2 Prkcd Ada Wdr25 Rcor3 Tom1 Eif2ak3 Cdadc1 Lpcat3 Cdc14a Lasp1 Pcm1 Smg7 Snx5 Trim68 Dgkd Cspp1
Irak3 Epha2 Setx Mtfr1 Hsf1 Stim1 Tkt Lyrm9 Sirt7 Rsrp1 Rabgap1 Ptpn12 Cenpx Rell2 Chst13 Srgap1 Gm42688 Alpl Nsmce1 Cdk8 Nr1h5 Traf6 Atp5f1d Hook3 Zc3h10
9630041A04Rik Sptbn1 Svbp Ddx20 Trappc5 Pold1 Slc38a3 Hnrnpa2b1 Nup188 Pbk Ier2 Rab33b Cdc37 Htatsf1 Cmas Rbms3 Farp2 Oma1 Pnisr Eml1 Sec22a Thoc6 Rps21 Virma Ccdc86
Sox17 Anxa6 Ltbp2 Gm527 Specc1 Edem3 Foxd2 Col25a1 Asf1a Ift38 St6galnac3 Sf3b2 Top1mt Xiap Pdzd11 Ckap4 Slc44a1 Nop56 Tbl3 Zfp846 Sgsm3 Adgra2 Fbxo28 Kbtbd4 Vdac2
Tti2 Sstr2 Ralgps2 Ppp1r3f Trpm5 Ppp1r14b Hdac7 Dtwd1 Mdga1 Selenoh Ldb1 Prdm8 Chka Papola Nop9 Mrpl28 Zfp385b Itpka Pip5k1c Dpm1 Prf1 Snx27 Rprd1a Mlh3 Alg1
Gga1 Egr3 Grm8 Cdk18 Laptm4b Rplp1 Sod2 Zswim6 Casp8 4933406P04Rik Epb41l5 Mthfd2l Neu3 Kif7 Apc Xylt1 Pidd1 Zfp943 Zfp655 Asnsd1 Scn1b Grin2d Aatk Prkx Ube3c
Srsf10 Lgals8 Rimkla Polr3f Trmt6 Nacc1 Ormdl1 Rps20 Ccdc63 Hace1 Palb2 Cd27 Lyst Cbx4 Gbp9 Uros Malsu1 Creld2 Hdac8 Eeig2 Cyp46a1 Serpinb9 Zfp628 Zbtb34 Zfp566
Axin1 Tyw1 Vps54 Ptgr3 Fam162a Sh3gl1 Lsm3 Zfp462 Phf10 Timm50 Slc39a11 Mt2 Galk1 Rara Cdh2 Timm10b Cpd Plch2 Tnfaip3 D3Ertd751e Lgi4 Acot11 Shc1 Gemin5 Sf3b1
Sdr39u1 Pcif1 Slc26a6 Prtn3 Shisa7 Mroh6 Crtc1 S100a10 Itprid2 Maco1 Ciz1 Dipk2a Ap4b1 Tmed2 Dqx1 Chkb Mtss2 Smc3 Got2 Ncf4 Tspan17 Sltm Mnt Ncbp2 Ptpn4
Slc25a46 Chmp4c Il34 Echs1 Cct6b Dnajb6 Lrrc47 Zmat1 Stbd1 Snap29 Psme4 Ints7 Mrps30 Kctd10 Cep83 Mlh1 Gm20458 Uba52 Macrod2 Tfb2m Atp6v1b2 Vps8 Tmem50a Atad5 Pnpo
Fam20c Trhde Nkx1-2 Usp10 Btbd19 M6pr Man2a2 Fdx2 Cacnb3 Rabif Dnaaf19 Phka1 Mgat4a Map4k1 Hivep1 Zfyve27 Atxn2 Tmem150c Vps72 Gpank1 Atg9b Tbcb Atraid Spindoc Large1
Dnph1 Cnksr3 Cacng3 Hcfc1r1 Cyb5a Cnih2 Atf7 Bicdl1 Cd63 St8sia5 Ranbp17 Aimp1 Nufip2 Dph1 Camsap2 Cul4b Tll1 Huwe1 Rpia Scin Rnf44 Fnbp1 Adprh Cpeb4 Zbtb9
Armc5 Dmxl1 Khk Ggct Sesn3 Mageh1 Tram1l1 Dnmt1 Ddx17 Zfp2 Tmem53 Pdcl Clmp Tvp23a Zc3h13 Decr1 Klf4 Sox9 Smarcad1 Trappc4 Dpm3 Nmnat3 Dysf Nck2 Ndufaf6
Polr3g Gyg1 Vegfa Ctc1 Rexo5 B9d2 Ldah Ankrd40 Tlcd1 Rab3a Fasn Nhlrc2 Tm7sf2 Kras Sae1 Rfng Tbl1x Spidr Dnajc8 Spmap2 Phax Esm1 Mafk Trim27 Ptpru
Clcn3 Kcnj11 Fth1 Syt2 Etf1 Spata31e2 Dhrs1 Rnf4 Eif5a2 Pou4f2 Plekhg5 Rad9b Cers6 Zfp64 Zfp275 Sf1 Dnlz Mcoln2 Nhej1 Rps11 Rab5b Becn1 Bzw1 Cacna1b Ulk3
Sdc4 Sema3f Pdgfra Hecw2 Shoc2 Mims2 Toe1 Sepsecs Cyb5r4 Tnks2 Cchcr1 Ubtd1 Lbhd1 Glrx2 Gm9958 Nt5c2 Smarca4 Lactb Zfp652 Eif2b2 Zfp382 Sema4d Klc3 Ubr1 B3gnt2
Crebzf U2af2 Gypc Ctdspl2 Mmp17 Vps13c Atp2b1 Dglucy Tstd1 Pcnp Dtnb Lrrk2 Cxcl17 Gart Slc35a3 Glcci1 Taf6l Slc22a5 Trmt5 Wdr81 Parp11 Sall2 Myl12a Rnf215 Med1
Smyd5 Hnrnpd Cirsr Zfp629 Rpl37a Zbtb14 Mocs1 Vma21 Prcd Qdpr Cyb561d1 Cabyr Ldlrad4 Clec4g Six5 Tm9sf2 Tfpt Rrp1b Tnrc6c Coq9 Mff Ntng2 Dixdc1 Pgrmc2 Eif2s3x
Rfesd Aldh6a1 Wdr3 Cryl1 AB124611 Per1 Rpl27 Nbeal1 Rtkn Senp6 Stk32b Wnk4 Tspan4 Tmem222 Pon3 Prrc2c Osr1 Mex3a Trap1 Dnajc19 Wdr75 Wdhd1 1700056E22Rik Chrna4 Six3
Fgf5 Cep152 Sh3yl1 Dpy30 Upf2 Lrrc1 Ifih1 Sh3glb2 Dtna Dbi Sumo2 Ttc9c Fam193b Garnl3 Prkca Snap91 Znhit6 Dclk2 Cxxc5 Slc16a4 Gprasp2 Tmco4 Lmo3 Ank1 Tbx15
Pgm1 Fut1 Zswim7 Mtmr6 Tmem33 Ccnh Dipk1b St8sia4 Palm Blmh 4933430I17Rik Rorc Map1lc3b Ly6e Ptx3 Afap1l2 Zscan21 Evc2 Ntf5 Nup93 Secisbp2l Fxr1 Plcb1 Pak6 Tnrc18
Rrp8 Unc119b Rassf3 Zbtb20 Hexd Wdcp Gas2 Ly9 Zswim5 Ints13 Gbp6 Col6a2 Rybp Zfp688 Nars2 Cct3 Sap30 Mrpl39 Zbtb25 Cd24a Cacng7 Slc38a12 Cdk11b Elovl5 Map3k10
Iscu Golgb1 Emp3 Phactr1 Csnk1e Tsc2 Filip1l Lrtm1 Thg1l Ints5 Aloxe3 Hmces Vldlr Sardh Abi3bp Strbp Pdgfa Zfp12 Dnajc13 Fn3k Ubl7 Magi2 Gpx1 Atp6v0a2 Pabpn1
Pttg1ip Rnf114 Stau1 Gng12 Ccdc28a Tinf2 Dlgap5 Pola1 Parg Znrf1 Plbd2 Slc30a1 Cherp Nob1 Evc Clock Dusp28 Lsm14a Sfxn1 Ttf1 Bin3 Cdiptos Sypl1 Psmb3 Zfp46
Adam11 Spop Champ1 Tmem120a Pfdn6 Fuom Hs3st3b1 Slc9a2 Plscr3 Sfxn3 Mapk1 Carf Shpk Nipsnap1 Ehbp1 Fndc3a Wnt10a Cdh22 Gfm1 Samd8 Kifbp Morf4l1 Zzz3 Plxna2 Sytl1
Kctd7 Nbr1 Trip4 Slc35d2 H2aj Ralgps1 Mfn2 Aup1 Plekha4 Slc2a4 Nampt Glt8d1 Arhgef11 Kat2b Fbxl12 H2ac6 Gng7 Ptprq Gm28036 Spp1 Tctn1 2210016L21Rik Itih2 Vrk3 Alkbh2
Ctbp1 Cetn2 Xbp1 Tma16 Asf1b Gm3625 Ndor1 St8sia6 Agl Ehd2 Prrc1 Lclat1 Med17 Ube2o Ncam2 Fndc4 Klhl20 Tulp3 Vat1 Wnk1 Scrt1 Zfpl1 Edrf1 Gm5148 Pcdh15
Polr1a Sclt1 Dennd5b A930004D18Rik Tmem243 Gli1 Palld Got1 Mex3d Dnah17 Trim35 Fam117a Cltb Lhpp Miga1 Cacnb1 Jph1 Faap100 Mta3 Nfatc3 Il20rb Mgmt Abhd14b Paip2b Rbbp5
Rhof Gpx4 Gtf2a2 Cic Uqcrfs1 Notch3 Pde9a Hoxd4 Cadm2 Fam98c Zdhhc20 Slc29a1 Cntn4 Azi2 Slc43a1 Hoxa9 Rbpjl Mrps6 Dzip1 Ak9 Traf2 Hspa4l Ube2s Psmd14 Glg1
Rbfa Gm10974 Elavl4 Snx17 Mgat4b Aph1a Xpnpep3 2610318N02Rik Cenpc1 Sulf2 Ttc5 Dnajc1 Slc27a1 Smim14 Nin Adamts1 Cdca3 Sec31a Letmd1 Catspere2 Lhx2 Napepld Man1a2 Fmnl3 Cspg4b
Dusp11 Gtf3c4 Aco1 Zap70 Treml4 Wdr38 Snai2 Gzma Ndufb2 Fam91a1 Taco1 Elapor2 Clasrp Chordc1 Crebrf Slco3a1 Agap1 Adh5 Brd3 Rnpep Chmp5 Fndc8 Acp1 Armc10 Acads
Rgs6 Gnao1 Kat14 Kdm6a Ophn1 Ankrd54 Pqbp1 Il6st Pla2g7 Cyfip2 Pard3 Xndc1 Lmcd1 Birc6 Rnf214 Ulbp1 Bckdk Trmt1l Dock7 Tbc1d10a Rdh13 Mea1 Rchy1 Kdm7a Crocc
Pigk Sh3tc1 Secisbp2 Cklf Tfcp2 Ndufs1 Nif3l1 Irf2bp2 Fkbp3 Rp2 Sec63 Ephb6 A930003A15Rik Entrep3 Col11a1 Fam229b Dars1 Mmd2 Cpne4 Stxbp6 Ints2 Ivns1abp Rab7 Nudt1 Lsp1
L3hypdh Rpl15 Uncx Btbd2 Atp5pf Ints14 Dnm2 Eid1 Dek Chchd5 Ap1m1 Foxg1 Rac2 Pla2g4a Imp3 Brinp1 Cops7b Zkscan2 Ca14 Eif1a Rnf157 Taok2 Xpo4 Igfals Togaram2
Smcr8 Orc4 Hapln4 Rrp9 Tars2 Clk2 Adora1 Parp4 Ptcd3 Wdr44 Scamp4 Gad2 Ypel4 Coa6 Exoc8 Bcl2 Mapkap1 Mad2l1 Plagl2 Birc5 Fhod1 Tspo2 Chtop Yif1b Cnbd2
Vcan Mapk8 Cox6b2 Ncapg2 Yaf2 Nab1 Suox Tdrd3 Sap25 Cnih1 Ndufab1 Carmil3 Mau2 Serinc5 Ptprj Cnp Cavin4 Pafah2 Tusc2 Ralgapa2 Mad2l2 Slc39a9 Nxph1 Gcat Eef1a2
Hsd17b7 Pmpcb Klhl26 Mcfd2 Slc30a5 Gnaq Caprin2 Sp100 Aida Pierce2 Mmut Gimap7 Troap Fbxl19 Twist1 Syk Srsf11 Smap1 Gtse1 Odc1 St3gal4 Igfbp4 Ociad1 Psma4 3110082J24Rik
Elp2 Rbm15 Uap1 Frem1 Fnip1 Dtl Smurf1 Mtch1 Nsmaf Thap3 Saraf Tor2a Abca2 Matk Ilk Urod Gtf2ird2 Mrpl34 Gys1 Mrgprf Pwwp2b Uspl1 Oscp1 Kifc2 Ssrp1
Rtl8b Fsd1l Tmem147 Jag2 Magi1 Sema4f Rapgef6 Timm23 Pick1 Tmcc3 Kdm5a Fzr1 Ddhd2 Tstd3 Cmtr1 Eif3g Wdr35 Pnpla8 Oxld1 Emilin1 Il10rb Prrc2b Upp2 Gmps Camk2d
Slc25a14 Mfap5 Sec61a2 Ap3s2 Ryr2 Grk5 Serinc1 Prune2 Strap Zfp763 Ttc19 Pld3 Gkap1 Rheb Man1b1 Oser1 Eif5b Fnbp4 H2bc4 Gtpbp4 Cbx6 Ehd4 Map4k4 Oxa1l Rrbp1
Slc9d1 Septin8 Zdhhc4 Ppp1r21 Akt2 Yipf2 Ppp2r2d Bpifb1 Sirt3 Aunip Dnajc2 4933427D14Rik Itgb8 Sec23ip Gtpbp8 Zfp646 Sec22c Med10 Shcbp1l Stra6 Zmiz2 Birc2 Tbx21 Neil2 Samd12
Lonp2 Primpol Npat Ptpra Tcp11l2 B4galt2 Ftsj3 Ric1 Slc31a1 Anapc7 Mras Slc35b2 Slc50a1 Avl9 Ankrd13d Tctn3 Zfr2 Asb7 Hck Tada2a Dpcd Entrep2 Tnfrsf9 Mtres1 Wdr18
Megf10 Sema7a Vps35 Gm19426 Fnta Scaf4 Stx3 Ankrd60 Ift122 Erlin1 Mesd Satb1 Itga3 Cdin1 Kif5b Akap17b Ogdh Rock2 Nfkbia Slc25a25 Abce1 Stpg1 4930519P11Rik Zmym2 Tmem41b
Ykt6 Mapk8ip3 Dscc1 Cep112 Slc72a1 Slc28a3 Usp28 Rnf113a1 Pals2 Nfia 4930503L19Rik Mical1 Prelp Atp13a2 Ggt7 Raph1 Mllt3 Anapc2 Adamts7 Eif6 Mynn Hnrnpa0 Ankdd1b Slc66a2 Kat5
Clic1 Kri1 Cpt2 Clpx Ube2e2 Pag1 Fan1 Gask1b Tmem8b C130050O18Rik Abca8b Dpy19l1 Dgkq Itgb5 Map7d1 Btg2 Prmt3 Acer3 Agt Gdi2 Fads2 Zfp617 Prkcz Grm7 Ppox
Rras Gripap1 Fuz Sppl3 Nucleolin Ezh1 Arl6ip6 Gpr45 Nsfl1c Taf10 Gm10718 Elp3 Mxd4 R3hdm4 Tubgcp6 Atpaf1 Ubald1 Htr6 Glipr1 Dennd1c Gatb Tnfrsf22 Eef1akmt4 Aagab Arrdc1
Hltf Flywch1 Slc25a36 Rptor Ube2a Slc12a5 Uchl5 Mbip Actr6 Zfp385a Mnd1 Ksr2 Dis3l Zscan12 Tnfrsf1a Slc7a6 Pja1 Prpf4 Fcor Clba1 Atad2 Gm20708 Scamp3 Pikfyve Lpin2
Polr3gl Ino80e Axl Nrg1 Scn5a Camkk1 Cs Pa2g4 Hibch Grk6 Nprl3 Yrdc Pcdh9 Dleu7 Tmem179b Tmem266 Zbtb24 Kif20b Cct8 Tmem106c Kmt2d Znhit3 Smurf2 Gtf2h1 Tab3
Mbd2 Cacna1h Socs3 Etv3 Cks2 Luzp1 Eda Gm29609 Cfap251 Popdc3 Phtf2 Gemin2 Ndufa1 Zfand1 Amph Ttyh1 Cd47 Fbxl16 Vcl Atg2b Rbm4 Nsg2 Fndc3b Plcd4 Arl4a
Ctnna1 Hdgfl2 Syngr1 Eif1ax Nol8 Kcnq3 Opa1 Grik5 Phkg2 Sema6b E2f6 Pex19 Zfp54 Wdtc1 C8g Faf1 Gopc Slc6a21 Marcks Apex2 Gak Wipi2 H2-K1 Tubd1 Ttc4
Ift46 Xkr8 Brme1 Fam168b Rpl14 A830005F24Rik Dusp4 Ephb2 Slc25a15 Srr Nhsl2 Fut9 Adcy3 Ptms Ap4e1 Dmac2 Stimate Prpsap1 Ube2d1 Rpl3 Slc31a2 6330409D20Rik Exosc4 Rpp40 Snx21
Tmprss3 Mrrf Mdn1 Nfe2l2 Ubxn7 Zcrb1 Eif2a Myo1g Acp3 Abcd3 Spata7 Ehd1 Zfp148 Mbd4 Ndufaf8 Spa17 Zfp871 Tmem220 Smad7 Syncrip Wdr86 Cope Angel2 Epc1 Txndc9
Hint2 Slc16a5 Tgfb1 Cachd1 Selenof Cdk2 Scx Gm28042 Idi1 Atm St6gal1 Gsdmd Nipbl Lypla1 Sdf4 Ppp2r3a Lamtor4 Kcnj8 Dcdc2a Idh3a Arhgap12 Sema4b Mef2a Mrps16 Emid1
Tmem229b Calu Pam16 Zscan2 Sec22b Cdkn2aip Mindy1 Atf5 Plxnb2 Fancc Chsy3 Bms1 Clstn3 Pianp Reep1 Scube2 Exoc6b Dffb Atp6v1f Fam90a1b G430095P16Rik Cdc27 Trnp1 Tssc4 Dnajb2
Sbf1 Tfam Elac1 Zbtb7a Trp53i13 Tnfsf13 Nrg2 Trim36 Pdp2 Cyld Tmc7 Fyn Selenos Pold3 Pipox Wdr76 Dhrs3 Grb7 Trp53 Slk Ctdsp1 Ddb2 Lrrc45 Usp30 Zcchc4
N4bp1 Cacng8 Cibar1 Srsf4 Rnh1 Rbm47 Isg20 Pex6 Wdr74 Epn2 Tsku Tbata Ube2j1 Has1 Kcnb1 Pmvk Ten1 Nog Fkbp4 Bbx Gm43302 Suclg2 Hsd17b4 Txndc11 Zfp51
Etv5 Msh2 Xylb Uimc1 Anxa2 Yju2b Dnajc30 Bckdhb Zfp169 Mettl5 Plppr2 Spryd4 Lims1 Ece1 Vps45 Nipal1 Nr2f1 Blm Garem1 Ascc2 Tuba1b Aplp2 Tmem129 Fpgt Lpin1
Hnrnpf
